Organism: Homo sapiens
Source: Human Phenotype Ontology gene annotations

Genes with this phenotype in their diseases (3):
- C8B (complement C8 beta chain): type II complement component 8 deficiency (OMIM:613789)
- C7 (complement C7): complement component 7 deficiency (OMIM:610102, 9/9)
- C5 (complement C5): complement component 5 deficiency (OMIM:609536)

Further genes annotated to more specific terms (4):
- MBL2 (mannose binding lectin 2)
- CFB (complement factor B)
- CFI (complement factor I)
- C6 (complement C6)

Phenotype: Recurrent Neisserial infections
Recurrent infections by bacteria of the genus Neisseria, including N. meningitidis (one of the most common causes of bacterial meningitis).
Identifier: HP:0005430
Synonyms: Episodes of neisserial infection; Recurrent neisseria infections
Parent terms: is a Recurrent gram-negative bacterial infections
Child terms with annotated genes: Recurrent Neisseria meningitidis infection (6)
